Organism: Homo sapiens
Source: DrugCentral

Targets (15):
- ADRA1A (adrenoceptor alpha 1A): pKi 6.435; gpcr
- ADRA1D (adrenoceptor alpha 1D): pKi 6.277; gpcr
- CYP3A4 (cytochrome P450 family 3 subfamily A member 4): pKi 5.13; enzyme
- DRD2 (dopamine receptor D2): pKi 7.68; gpcr
- DRD3 (dopamine receptor D3): pKi 6.18; gpcr
- DRD4 (dopamine receptor D4): pKi 7; gpcr
- HTR1A (5-hydroxytryptamine receptor 1A): partial agonist; mechanism of action; pEC50 7.25; gpcr
- HTR2A (5-hydroxytryptamine receptor 2A): pKi 6.6; gpcr
- HTR2B (5-hydroxytryptamine receptor 2B): pKi 6.41; gpcr
- HTR2C (5-hydroxytryptamine receptor 2C): pKi 6.04; gpcr
- KCNH2 (potassium voltage-gated channel subfamily H member 2): pIC50 5.4; ion channel
- SIGMAR1 (sigma receptor chaperone 1): pKi 7.319; membrane receptor
- SLC22A2 (solute carrier family 22 member 2): pIC50 4.92; transporter
- SLC47A1 (solute carrier family 47 member 1): pIC50 5.77; transporter
- SLC47A2 (solute carrier family 47 member 2): pIC50 4.34; transporter

Compound: buspirone
